translobula plate neuron Tlp3
Drosophila melanogaster, Alliance of Genome Resources curated wild-type expression

Translobula plate neuron that terminates in lobula layer 4 with both fine and bleb-type terminals. It displays both fine and bleb-type arborizations in lobula plate layer 3 and 4. It is a glutamatergic neuron (Raghu and Borst, 2011).

Identifier: FBbt:00003893
Synonyms: Tlp3; Tpl3; translobula-plate neuron Tlp3; translobula-plate neuron Tpl3; translobullar plate neuron Tlp3; translobullar plate neuron Tpl3
Parent terms: is a translobula plate neuron; is a adult glutamatergic neuron

Genes expressed here (2):
- ChAT (Choline acetyltransferase): (adult stage, in situ reporter) PMID:21120933
- VGlut (Vesicular glutamate transporter): (adult stage, in situ reporter) PMID:21573163
